Organism: Homo sapiens
Source: miEAA, GO Annotations indirect mature

microRNAs (31):
hsa-miR-6771-3p, hsa-miR-6827-3p, hsa-miR-5690, hsa-miR-4649-3p, hsa-miR-4717-3p, hsa-miR-6884-5p, hsa-miR-4768-3p, hsa-miR-129-5p, hsa-miR-4478, hsa-miR-7160-5p, hsa-miR-4684-5p, hsa-miR-942-3p, hsa-miR-3675-3p, hsa-miR-665, hsa-miR-548c-3p, hsa-miR-889-3p, hsa-miR-3163, hsa-miR-652-5p, hsa-miR-5692a, hsa-miR-4738-3p, hsa-miR-6823-5p, hsa-miR-374c-3p, hsa-miR-599, hsa-miR-485-5p, hsa-miR-3929,
hsa-miR-4266, hsa-miR-92a-3p, hsa-miR-31-5p, hsa-miR-340-3p, hsa-miR-4779, hsa-miR-548as-3p

microRNA set: DNA deamination (GO:0045006)
